Organism: Homo sapiens
Source: miEAA, miRTarBase mature

microRNAs (44):
- hsa-let-7a-5p
- hsa-miR-106b-5p
- hsa-miR-1827
- hsa-miR-19b-1-5p
- hsa-miR-21-5p
- hsa-miR-2392
- hsa-miR-26b-5p
- hsa-miR-296-5p
- hsa-miR-29a-3p
- hsa-miR-29b-3p
- hsa-miR-29c-3p
- hsa-miR-34a-5p
- hsa-miR-362-5p
- hsa-miR-3682-5p
- hsa-miR-376a-3p
- hsa-miR-376b-3p
- hsa-miR-3929
- hsa-miR-4478
- hsa-miR-4649-3p
- hsa-miR-4704-3p
- hsa-miR-4710
- hsa-miR-4722-5p
- hsa-miR-4768-3p
- hsa-miR-4793-5p
- hsa-miR-485-5p
- hsa-miR-495-3p
- hsa-miR-5000-5p
- hsa-miR-500b-5p
- hsa-miR-5196-3p
- hsa-miR-5682
- hsa-miR-5688
- hsa-miR-665
- hsa-miR-6735-3p
- hsa-miR-6746-5p
- hsa-miR-6771-5p
- hsa-miR-6808-5p
- hsa-miR-6871-3p
- hsa-miR-6884-5p
- hsa-miR-6893-5p
- hsa-miR-7160-5p
- hsa-miR-744-3p
- hsa-miR-767-5p
- hsa-miR-7855-5p
- hsa-miR-940

microRNA set: CASP8
